# poly(A) binding (GO:0008143)

Organism: Saccharomyces cerevisiae
Source: YeastEnrichr library GO Molecular Function 2018
Set type: genes annotated to a Gene Ontology molecular function

Genes (10):
- SGN1 (Sgn1p)
- TPA1 (oxidative DNA demethylase)
- PES4 (Pes4p)
- MTR4 (ATP-dependent RNA helicase MTR4)
- MIP6 (Mip6p)
- NAB2 (mRNA-binding protein NAB2)
- PAB1 (polyadenylate-binding protein)
- PAN3 (PAN-complex poly(A)-binding subunit PAN3)
- RNP1 (Rnp1p)
- NPL3 (mRNA-binding protein NPL3)
